# decreased susceptibility to Poxviridae infection

Organism: Mus musculus
Source: Mouse Genome Informatics, Mammalian Phenotype annotations of single-gene genotypes

decrease in the likelihood that an organism will develop ill effects from infection with a Poxviridae virus or from components of or toxins produced by a Poxviridae virus

Genes whose perturbation gives this phenotype (1):
- Cd59a (CD59a antigen): Cd59a<tm1Bpm>/Cd59a<tm1Bpm> PMID:16301611

Identifier: MP:0020929
Synonyms: resistance to Poxviridae viral infection
Parent terms: is a decreased susceptibility to viral infection; is a abnormal susceptibility to Poxviridae infection
